Organism: Homo sapiens
Source: PANTHER Pathway, Enrichment Map gene sets

Genes (1):
RPE

Pathway: Ascorbate degradation
Identifier: P02729
